Set: Huh7 polyIC & 1uMJQ1 12h
Species: Homo sapiens
Database: Enrichr library Enrichr Users Contributed Lists 2020
Set type: gene lists contributed by users
Resource: https://maayanlab.cloud/Enrichr

Up-regulated or higher (134):
- METRNL (meteorin like, glial cell differentiation regulator)
- TM7SF2 (transmembrane 7 superfamily member 2)
- FZD9 (frizzled class receptor 9)
- PNPLA2 (patatin like domain 2, triacylglycerol lipase)
- KLHL7 (kelch like family member 7)
- AQP11 (aquaporin 11)
- PDLIM7 (PDZ and LIM domain 7)
- TAX1BP3 (Tax1 binding protein 3)
- NARF (nuclear prelamin A recognition factor)
- KLHL24 (kelch like family member 24)
- INSIG1 (insulin induced gene 1)
- MT2A (metallothionein 2A)
- DNMT3B (DNA methyltransferase 3 beta)
- PAG1 (phosphoprotein membrane anchor with glycosphingolipid microdomains 1)
- PYGB (glycogen phosphorylase B)
- GLS (glutaminase)
- MAP1LC3B (microtubule associated protein 1 light chain 3 beta)
- ELOVL4 (ELOVL fatty acid elongase 4)
- ZMAT3 (zinc finger matrin-type 3)
- NUDT16L1 (nudix hydrolase 16 like 1)
- TMEM107 (transmembrane protein 107)
- KHDRBS3 (KH RNA binding domain containing, signal transduction associated 3)
- AIF1L (allograft inflammatory factor 1 like)
- UBR3 (ubiquitin protein ligase E3 component n-recognin 3)
- CA2 (carbonic anhydrase 2)
- FSCN1 (fascin actin-bundling protein 1)
- TMEM158 (transmembrane protein 158)
- AP1S2 (adaptor related protein complex 1 subunit sigma 2)
- IER5 (immediate early response 5)
- HES6 (hes family bHLH transcription factor 6)
- MXD4 (MAX dimerization protein 4)
- CDO1 (cysteine dioxygenase type 1)
- POLR2A (RNA polymerase II subunit A)
- DGCR6 (DiGeorge syndrome critical region gene 6)
- MEGF9 (multiple EGF like domains 9)
- EFNB2 (ephrin B2)
- EHHADH (enoyl-CoA hydratase and 3-hydroxyacyl CoA dehydrogenase)
- MAP1LC3B2 (microtubule associated protein 1 light chain 3 beta 2)
- NUDT7 (nudix hydrolase 7)
- FNBP1 (formin binding protein 1)
- ABHD15 (abhydrolase domain containing 15)
- SRXN1 (sulfiredoxin 1)
- BAIAP2 (BAR/IMD domain containing adaptor protein 2)
- ANGPTL4 (angiopoietin like 4)
- RAB11FIP1 (RAB11 family interacting protein 1)
- ABCB9 (ATP binding cassette subfamily B member 9)
- KIAA0513 (KIAA0513)
- LFNG (LFNG O-fucosylpeptide 3-beta-N-acetylglucosaminyltransferase)
- HEXIM1 (HEXIM P-TEFb complex subunit 1)
- CREG1 (cellular repressor of E1A stimulated genes 1)
- BACE1 (beta-secretase 1)
- FGA (fibrinogen alpha chain)
- SEMA6C (semaphorin 6C)
- TSPAN3 (tetraspanin 3)
- ATG2A (autophagy related 2A)
- YPEL1 (yippee like 1)
- SLC16A10 (solute carrier family 16 member 10)
- RDH10 (retinol dehydrogenase 10)
- DCXR (dicarbonyl and L-xylulose reductase)
- VASN (vasorin)
- CCS (copper chaperone for superoxide dismutase)
- SESN1 (sestrin 1)
- TST (thiosulfate sulfurtransferase)
- POLG (DNA polymerase gamma, catalytic subunit)
- ZCCHC24 (zinc finger CCHC-type containing 24)
- MYBL1 (MYB proto-oncogene like 1)
- BNIP3L (BCL2 interacting protein 3 like)
- CHCHD7 (coiled-coil-helix-coiled-coil-helix domain containing 7)
- NXF1 (nuclear RNA export factor 1)
- MT1X (metallothionein 1X)
- ITPR1 (inositol 1,4,5-trisphosphate receptor type 1)
- RAB40B (RAB40B, member RAS oncogene family)
- NDRG1 (N-myc downstream regulated 1)
- TOM1L2 (target of myb1 like 2 membrane trafficking protein)
- DGCR6L (DiGeorge syndrome critical region gene 6 like)
- SESN3 (sestrin 3)
- RECK (reversion inducing cysteine rich protein with kazal motifs)
- KISS1R (KISS1 receptor)
- NMT2 (N-myristoyltransferase 2)
- GLCE (glucuronic acid epimerase)
- PKIA (cAMP-dependent protein kinase inhibitor alpha)
- HNRNPA2B1 (heterogeneous nuclear ribonucleoprotein A2/B1)
- ARL6IP1 (ARL6 interacting reticulophagy regulator 1)
- RRM2 (ribonucleotide reductase regulatory subunit M2)
- OCEL1 (occludin/ELL domain containing 1)
- EPB41L5 (erythrocyte membrane protein band 4.1 like 5)
- MYLIP (myosin regulatory light chain interacting protein)
- RPS29 (ribosomal protein S29)
- CAPN5 (calpain 5)
- HEATR5A (HEAT repeat containing 5A)
- IL11RA (interleukin 11 receptor subunit alpha)
- MMP11 (matrix metallopeptidase 11)
- PLOD2 (procollagen-lysine,2-oxoglutarate 5-dioxygenase 2)
- PIM2 (Pim-2 proto-oncogene, serine/threonine kinase)
- LTA4H (leukotriene A4 hydrolase)
- CALM1 (calmodulin 1)
- TUBB3 (tubulin beta 3 class III)
- RCBTB2 (RCC1 and BTB domain containing protein 2)
- DGKQ (diacylglycerol kinase theta)
- OAT (ornithine aminotransferase)
- FUCA1 (alpha-L-fucosidase 1)
- SERTAD1 (SERTA domain containing 1)
- KCNMB4 (potassium calcium-activated channel subfamily M regulatory beta subunit 4)
- HSPA2 (heat shock protein family A (Hsp70) member 2)
- FGFR3 (fibroblast growth factor receptor 3)
- NXN (nucleoredoxin)
- PMM1 (phosphomannomutase 1)
- PCYOX1 (prenylcysteine oxidase 1)
- ZCCHC14 (zinc finger CCHC-type containing 14)
- FAM89B (family with sequence similarity 89 member B)
- RAB40AL (RAB40A like)
- SLIT2 (slit guidance ligand 2)
- ZSWIM6 (zinc finger SWIM-type containing 6)
- STOX1 (storkhead box 1)
- DGAT1 (diacylglycerol O-acyltransferase 1)
- ASF1B (anti-silencing function 1B histone chaperone)
- CSRNP2 (cysteine and serine rich nuclear protein 2)
- MKNK2 (MAPK interacting serine/threonine kinase 2)
- PINK1 (PTEN induced kinase 1)
- RAB40A (RAB40A, member RAS oncogene family)
- PEG10 (paternally expressed 10)
- MAP2K3 (mitogen-activated protein kinase kinase 3)
- MERTK (MER proto-oncogene, tyrosine kinase)
- RETSAT (retinol saturase)
- VAMP1 (vesicle associated membrane protein 1)
- MXD3 (MAX dimerization protein 3)
- PPP1R13B (protein phosphatase 1 regulatory subunit 13B)
- SYTL2 (synaptotagmin like 2)
- FN3KRP (fructosamine 3 kinase related protein)
- CNNM4 (cyclin and CBS domain divalent metal cation transport mediator 4)
- KAT2B (lysine acetyltransferase 2B)
- TRIM36 (tripartite motif containing 36)
- SLC25A1 (solute carrier family 25 member 1)
- CIRBP (cold inducible RNA binding protein)
